Phenotype: resistance to chemicals: increased (brefeldin A)
Species: Candida albicans SC5314
Database: Candida Genome Database phenotype annotations
Parent terms: is a resistance to chemicals: increased

Genes whose perturbation gives this phenotype (6):
- CAP1 (DNA-binding transcription factor): activation, aneuploid, classical genetics PMID:9922230
- CDR1 (ATP-binding cassette multidrug transporter): overexpression, heterozygous diploid, classical genetics, overexpression causes resistance to drugs including azoles, terbinafine, cerulenin, nigericin, and b PMID:15486081
- FCR1 (Fcr1p): null, homozygous diploid, classical genetics PMID:9864335
- MDR1 (Mdr1p): overexpression, heterozygous diploid, classical genetics PMID:16569853
- MRR1 (Mrr1p): gain of function, homozygous diploid, classical genetics PMID:18577180
- RTA2 (phospholipid-translocating ATPase): null, homozygous diploid, classical genetics PMID:18601908
